# P02777 Succinate to proprionate conversion

Organism: Mus musculus
Source: miEAA, miRWalk Pathways mature

microRNAs (1):
- mmu-miR-149-5p
